alcohol dependence
Homo sapiens, Rat Genome Database disease ontology annotations

A substance dependence that is characterized by tolerance, withdrawal symptoms, increasing use, persistent desire to decrease consumption, time spent obtaining or recovering from alcohol caused by a physical and psychological dependence on alcohol.

Identifier: DOID:0050741
Synonyms: alcohol addiction; alcoholism
Parent terms: is a Alcohol-Related Disorders; is a substance dependence
Evidence codes: HDA high-throughput direct assay; HEP high-throughput expression pattern; IAGP association of genotype and phenotype; IDA direct assay; IEP expression pattern; IMP mutant phenotype; ISO sequence orthology; ISS sequence or structural similarity

Genes annotated directly (134):
- NR3C1 (nuclear receptor subfamily 3 group C member 1): treatment, IMP PMID:26121746; ISO PMID:25886852
- GAD2 (glutamate decarboxylase 2): susceptibility, IAGP PMID:17034009
- BPTF (bromodomain PHD finger transcription factor): IAGP PMID:27151647
- MAPK1 (mitogen-activated protein kinase 1): treatment, ISO PMID:34453945
- MGLL (monoglyceride lipase): ISO PMID:34965406
- NPY2R (neuropeptide Y receptor Y2): IAGP PMID:18828811
- MAPT (microtubule associated protein tau): ISO PMID:24595328
- OPRM1 (opioid receptor mu 1): IAGP PMID:16679777 | sexual dimorphism, IAGP PMID:20077761 | treatment, IAGP PMID:18250251; IAGP PMID:20077761; IMP PMID:30748046
- FOSB (FosB proto-oncogene, AP-1 transcription factor subunit): ISO PMID:19324071; ISO PMID:33662520 | treatment, ISO PMID:20626732
- PDYN (prodynorphin): IAGP PMID:16924269; IAGP PMID:21521424; IAGP PMID:23101464; 4 more | disease progression, IAGP PMID:26502829
- ARRB2 (arrestin beta 2): ISO PMID:34919270
- CHAT (choline O-acetyltransferase): ISO PMID:8436061
- CCSER1 (coiled-coil serine rich protein 1): susceptibility, IAGP PMID:28990359
- BMAL2 (basic helix-loop-helix ARNT like 2): susceptibility, IAGP PMID:20554694
- ANKK1 (ankyrin repeat and kinase domain containing 1): susceptibility, IAGP PMID:23443985; IAGP PMID:28574012
- FYN (FYN proto-oncogene, Src family tyrosine kinase): severity, IAGP PMID:14675807 | susceptibility, IAGP PMID:18849153
- GGT1 (gamma-glutamyltransferase 1): ISO PMID:6113606
- AKR1C3 (aldo-keto reductase family 1 member C3): IAGP PMID:21323680
- GABRA2 (gamma-aminobutyric acid type A receptor subunit alpha2): IAGP from ClinVar PMID:25741868 | susceptibility, IAGP from OMIM
- CARTPT (CART prepropeptide): susceptibility, IAGP PMID:15234472; IAGP PMID:20362026
- CYP2E1 (cytochrome P450 family 2 subfamily E member 1): ISO PMID:9927612
- DGCR8 (DGCR8 microprocessor complex subunit): susceptibility, IAGP PMID:25495208
- CCK (cholecystokinin): susceptibility, IAGP PMID:9622381
- CHRNA3 (cholinergic receptor nicotinic alpha 3 subunit): susceptibility, IAGP PMID:24057674
- DAGLA (diacylglycerol lipase alpha): ISO PMID:34965406
- NRXN3 (neurexin 3): susceptibility, IAGP PMID:17804423
- ANGPT1 (angiopoietin 1): IAGP PMID:27151647
- SLC6A2 (solute carrier family 6 member 2): susceptibility, IAGP PMID:21070505
- BMAL1 (basic helix-loop-helix ARNT like 1): susceptibility, IAGP PMID:20554694
- MAPK3 (mitogen-activated protein kinase 3): treatment, ISO PMID:34453945
- AKT1 (AKT serine/threonine kinase 1): treatment, ISO PMID:25400560; ISO PMID:26168897
- NR3C2 (nuclear receptor subfamily 3 group C member 2): ISO PMID:28461696
- DBI (diazepam binding inhibitor, acyl-CoA binding protein): susceptibility, IAGP PMID:18240651; IAGP PMID:24818357
- SLC29A1 (solute carrier family 29 member 1 (Augustine blood group)): ISS from MouseDO | treatment, ISO PMID:23893122
- HTR2A (5-hydroxytryptamine receptor 2A): IAGP PMID:19060480; IAGP PMID:21930285; ISO PMID:15080502 | disease progression, IAGP PMID:23321485 | treatment, ISO PMID:8822536
- CHRNB3 (cholinergic receptor nicotinic beta 3 subunit): susceptibility, IAGP PMID:24057674
- RGS6 (regulator of G protein signaling 6): IAGP PMID:27151647
- ADH1C (alcohol dehydrogenase 1C (class I), gamma polypeptide): IAGP from ClinVar; IAGP from OMIM; IAGP from ClinVar PMID:25741868; 1 more
- CES1 (carboxylesterase 1): IEP PMID:8730217
- CREB1 (cAMP responsive element binding protein 1): IAGP PMID:24704376; ISO PMID:19324071; ISO PMID:21951632; 1 more | treatment, ISO PMID:32579730; ISO PMID:34453945
- HTR1B (5-hydroxytryptamine receptor 1B): onset, IAGP PMID:21172311; IAGP PMID:21906503 | sexual dimorphism, IAGP PMID:11104852 | susceptibility, IAGP PMID:12022963; IAGP PMID:22005095
- TLR3 (toll like receptor 3): IEP PMID:23206318
- NGF (nerve growth factor): IEP PMID:16737466; IEP PMID:17434673; ISO PMID:8733743
- ADCYAP1 (adenylate cyclase activating polypeptide 1): susceptibility, IAGP PMID:20554694
- GABRG2 (gamma-aminobutyric acid type A receptor subunit gamma2): HEP PMID:22253714; IAGP PMID:15630072; ISO PMID:22253714
- PKNOX2 (PBX/knotted 1 homeobox 2): IAGP PMID:27151647
- OPRL1 (opioid related nociceptin receptor 1): ISO PMID:24169802 | ameliorates, ISO PMID:27562376
- PDE4B (phosphodiesterase 4B): susceptibility, IAGP PMID:18438686
- AVPR1B (arginine vasopressin receptor 1B): ISO PMID:21309953
- CPE (carboxypeptidase E): IAGP PMID:20201924; IAGP PMID:27151647
- SLC6A4 (solute carrier family 6 member 4): disease progression, IAGP PMID:18552399
- TLR4 (toll like receptor 4): IEP PMID:23206318
- BDNF (brain derived neurotrophic factor): disease progression, IAGP PMID:19170664 | sexual dimorphism, ISO PMID:37303582 | treatment, ISO PMID:32579730; ISO PMID:34453945
- TACR3 (tachykinin receptor 3): susceptibility, IAGP PMID:18422838
- TAS2R16 (taste 2 receptor member 16): IAGP from ClinVar PMID:25741868 | susceptibility, IAGP from OMIM
- AR (androgen receptor): IAGP PMID:24271034 | severity, IAGP PMID:19231085
- SRD5A1 (steroid 5 alpha-reductase 1): IAGP PMID:21323680
- PER2 (period circadian regulator 2): IDA PMID:31329297; IEP PMID:30597578
- OPRD1 (opioid receptor delta 1): IAGP PMID:17622222
- RGS4 (regulator of G protein signaling 4): susceptibility, IAGP PMID:20430014
- ADH1B (alcohol dehydrogenase 1B (class I), beta polypeptide): IAGP from ClinVar; IAGP from OMIM
- GRIA1 (glutamate ionotropic receptor AMPA type subunit 1): ameliorates, ISO PMID:33955100
- VWF (von Willebrand factor): HEP PMID:23981442; IEP PMID:16269920
- GAD1 (glutamate decarboxylase 1): onset, IAGP PMID:19111404 | susceptibility, IAGP PMID:17067345
- IL1RN (interleukin 1 receptor antagonist): IEP PMID:14634483
- DRD2 (dopamine receptor D2): ISO PMID:29205397 | onset, IAGP PMID:23238469 | susceptibility, IAGP PMID:36825486
- CRH (corticotropin releasing hormone): ISO PMID:22153590
- PRL (prolactin): treatment, IEP PMID:11418230
- SLC2A1 (solute carrier family 2 member 1): treatment, ISO PMID:21422004
- AGO2 (argonaute RISC catalytic component 2): susceptibility, IAGP PMID:25495208
- COMT (catechol-O-methyltransferase): disease progression, IDA PMID:16984965 | onset, IAGP PMID:10698363; IAGP PMID:11244495; IAGP PMID:25035107 | sexual dimorphism, IAGP PMID:20860878 | susceptibility, IAGP PMID:16499480; IAGP PMID:16648777; IAGP PMID:20517217; 4 more
- LEP (leptin): IDA PMID:29912265; IEP PMID:29912265; ISO PMID:30650427 | severity, IDA PMID:19884906
- PNOC (prepronociceptin): ISO PMID:16788074; ISO PMID:21223310; ISO PMID:21507157; 1 more
- POMC (proopiomelanocortin): IDA PMID:20191296; IDA PMID:31329297; IEP PMID:14634483; 5 more
- NRM (nurim): IAGP PMID:27151647
- KCNB2 (potassium voltage-gated channel subfamily B member 2): IAGP PMID:27151647
- FOS (Fos proto-oncogene, AP-1 transcription factor subunit): ISO PMID:14574439; ISO PMID:17360123 | treatment, ISO PMID:17723286; ISO PMID:29926762
- GABRD (gamma-aminobutyric acid type A receptor subunit delta): sexual dimorphism, ISO PMID:34965406
- SLC1A2 (solute carrier family 1 member 2): ISO PMID:29753887; ISO PMID:33075417 | treatment, ISO PMID:23518814; ISO PMID:23893122; ISO PMID:24535561; 9 more
- CALM3 (calmodulin 3): ISO PMID:11072096
- CYP2D6 (cytochrome P450 family 2 subfamily D member 6 (gene/pseudogene)): IEP PMID:12354285
- SIGMAR1 (sigma receptor chaperone 1): ISO PMID:29205397 | susceptibility, IAGP PMID:14706429
- TTC12 (tetratricopeptide repeat domain 12): susceptibility, IAGP PMID:17761687
- CLOCK (clock circadian regulator): exacerbates, ISO PMID:23722243
- HTR1A (5-hydroxytryptamine receptor 1A): IAGP PMID:19060480; IAGP PMID:23216389; IEP PMID:22176604
- FKBP5 (FKBP prolyl isomerase 5): ISO PMID:27527158; ISO PMID:27709495 | susceptibility, IAGP PMID:27527158; IAGP PMID:27709495
- TPH2 (tryptophan hydroxylase 2): IAGP PMID:26232682
- NTRK2 (neurotrophic receptor tyrosine kinase 2): IAGP PMID:17200667 | onset, IAGP PMID:28512340
- RELA (RELA proto-oncogene, NF-kB subunit): treatment, ISO PMID:25400560
- AVP (arginine vasopressin): IEP PMID:15608610; IEP PMID:7106059; ISO PMID:9622448
- GRM5 (glutamate metabotropic receptor 5): ameliorates, ISO PMID:22296815
- GEMIN4 (gem nuclear organelle associated protein 4): susceptibility, IAGP PMID:25495208
- NUCB2 (nucleobindin 2): ISO PMID:37031608
- TBX19 (T-box transcription factor 19): susceptibility, IAGP PMID:18438686
- GPHN (gephyrin): sexual dimorphism, ISO PMID:34965406
- OXTR (oxytocin receptor): ameliorates, ISO PMID:27306084 | susceptibility, IAGP PMID:37520225 | treatment, IAGP PMID:28150062; ISO PMID:25449413
- CNR1 (cannabinoid receptor 1): ISO PMID:34965406
- MC4R (melanocortin 4 receptor): treatment, ISO PMID:24635847
- GABBR2 (gamma-aminobutyric acid type B receptor subunit 2): ISO PMID:22253714
- ALK (ALK receptor tyrosine kinase): IAGP PMID:21703634
- CALM2 (calmodulin 2): ISO PMID:11072096
- GRM8 (glutamate metabotropic receptor 8): susceptibility, IAGP PMID:25978827
- NCAM1 (neural cell adhesion molecule 1): susceptibility, IAGP PMID:17761687
- CYP3A4 (cytochrome P450 family 3 subfamily A member 4): ISO PMID:9927612
- ALDH2 (aldehyde dehydrogenase 2 family member): IAGP PMID:16679777; IAGP PMID:20077761
- AHR (aryl hydrocarbon receptor): IEP PMID:34454169
- CACNA1C (calcium voltage-gated channel subunit alpha1 C): ISO PMID:25556199; ISO PMID:27905406
- HMGB1 (high mobility group box 1): IEP PMID:23206318
- GDNF (glial cell derived neurotrophic factor): IEP PMID:20553781; ISO PMID:24801661 | treatment, ISO PMID:15659598; ISO PMID:19232578
- OPRK1 (opioid receptor kappa 1): IAGP PMID:16924269; IAGP PMID:17622222; IEP PMID:21955155; 1 more
- TLR2 (toll like receptor 2): IEP PMID:23206318
- ADH4 (alcohol dehydrogenase 4 (class II), pi polypeptide): IAGP PMID:20077761
- GABRB3 (gamma-aminobutyric acid type A receptor subunit beta3): susceptibility, IAGP PMID:14745296
- HTR3A (5-hydroxytryptamine receptor 3A): HDA PMID:22924764; IAGP PMID:24590108; ISO PMID:25722691 | exacerbates, IEP PMID:27144979 | susceptibility, IAGP PMID:23757001 | treatment, IAGP PMID:23897038
- SLC6A1 (solute carrier family 6 member 1): susceptibility, IAGP PMID:26727527
- NGFR (nerve growth factor receptor): ISO PMID:7609866
- GRIN2A (glutamate ionotropic receptor NMDA type subunit 2A): ameliorates, ISO PMID:29953905; ISO PMID:33052417 | susceptibility, IAGP PMID:21507155
- DRD1 (dopamine receptor D1): ISO PMID:17360123
- FMN1 (formin 1): IAGP PMID:27151647
- ADRA2A (adrenoceptor alpha 2A): ISO PMID:26121187 | susceptibility, IAGP PMID:21070505
- SLC7A11 (solute carrier family 7 member 11): ISO PMID:29753887 | treatment, ISO PMID:24535561; ISO PMID:27199635; ISO PMID:27993695; 1 more
- NKAIN2 (sodium/potassium transporting ATPase interacting 2): susceptibility, IAGP PMID:21445666
- NTSR1 (neurotensin receptor 1): susceptibility, IAGP PMID:23743782
- CAMK4 (calcium/calmodulin dependent protein kinase IV): susceptibility, IAGP PMID:28734942
- CYP2C9 (cytochrome P450 family 2 subfamily C member 9): IEP PMID:25504503
- GSTT1 (glutathione S-transferase theta 1): IAGP PMID:29582627
- AGO1 (argonaute RISC component 1): susceptibility, IAGP PMID:25495208
- GABBR1 (gamma-aminobutyric acid type B receptor subunit 1): HEP PMID:22253714 | susceptibility, IAGP PMID:10412185; IAGP PMID:25191505; IAGP PMID:26727527 | treatment, IAGP PMID:29968397; ISO PMID:36095322
- GPSM1 (G protein signaling modulator 1): ameliorates, ISO PMID:18719114
- CALM1 (calmodulin 1): ISO PMID:11072096
- PKP2 (plakophilin 2): ISO PMID:28714806
- APP (amyloid beta precursor protein): ISO PMID:24595328
- NPY (neuropeptide Y): susceptibility, IAGP PMID:20554694
- CDK20 (cyclin dependent kinase 20): susceptibility, IAGP PMID:18438686

Shown not to apply (9):
- OPRK1 : no association, IAGP PMID:24035285
- PDYN : no association, IAGP PMID:24035285
- POMC : no association, IAGP PMID:24035285
- DRD4 (dopamine receptor D4): no association, IAGP PMID:9342196
- HTR1B : no association, IAGP PMID:11827742
- DBI : no association, IAGP PMID:21226341
- OPRM1 : no association, IAGP PMID:11424981; IAGP PMID:17374034; IAGP PMID:24035285; 1 more
- TPH2 : no association, IAGP PMID:17251907; IAGP PMID:18405071
- HTR2A : no association, IAGP PMID:19328219
